Gene list: RPA4
Species: Homo sapiens
Database: Enrichr library Enrichr Submissions TF-Gene Coocurrence
Set type: genes that most often occur with a transcription factor in gene lists submitted by users
Resource: http://amp.pharm.mssm.edu/Enrichr

Genes (299):
ABCA1, ABCB1, ADAMTS1, ADGRL3, ADH7, ADM, AHR, ALDH1A1, AMOT, ANXA1, AREG, ARHGAP42, ATF3, AURKB, B3GALT2, BAMBI, BASP1, BCL2A1, BCL6, BEX1, BHLHE40, BIRC3, BMP2, C1QTNF1, C5AR1,
CACNA1A, CACNA2D3, CAVIN2, CBLB, CCL2, CCL20, CCN2, CCN3, CCND1, CCND2, CD163, CD69, CD83, CD86, CDH18, CDH19, CDK6, CDKN1A, CEBPD, CEMIP2, CFAP47, CH25H, CHD6, CHEK2, COLEC11,
CPA4, CPAMD8, CPOX, CPVL, CREB5, CSTB, CXCL1, CXCL10, CXCL2, CXCL3, CXCL8, CXCR4, DACH1, DACT1, DCN, DDIT4, DDR2, DHX8, DIAPH2, DKK1, DLC1, DMD, DPYSL2, DUSP1, DUSP2,
DUSP5, DUSP6, EDN1, EFNB2, EGR1, EGR2, EGR3, EID3, EMP1, ENC1, ENPP2, ETS1, F3, FANCA, FBXO32, FGF13, FGFR1, FHIT, FHL2, FMR1NB, FN1, FOS, FOSB, FOSL1, FZD9,
G0S2, GADD45B, GADD45G, GASK1B, GBP1, GBP2, GBP5, GDF15, GEM, GNG11, GPAT3, GPNMB, GPR34, GPRC5A, HAS2, HBB, HBD, HECA, HGF, HHAT, HIF1A, HLX, HOOK2, HOOK3, HS3ST1,
HSPA1A, HYAL1, ID1, ID2, ID3, ID4, IER3, IFI27, IFI44, IFI44L, IFIT1, IFIT2, IGFBP3, IL13RA2, IL15, IL1B, IL1R2, IL32, IL6, IL7R, INHBA, IRS2, IRX5, ISG20, ITM2C,
JAG1, JUN, KCNJ2, KCNMB3, KCNN2, KCTD12, KIT, KLF2, KLF4, KLF9, LGALS12, LGALS2, LGALSL, LINC00597, LPAR1, LPL, LRIG1, LRP1B, LRRC2, LUM, LY96, MAB21L2, MAD2L1, MAFB, MAFF,
MAOA, MAP1B, MBNL3, MEF2C, MELTF, MME, MMP1, MMP16, MMP7, MOCOS, MRTFA, MSC, MSR1, MT1F, MT1X, MT2A, MX1, MX2, MYB, MYOM2, NAMPT, NCOA3, NEDD9, NEURL1, NFE2L3,
NFIL3, NFKBIA, NFKBIZ, NR2F1, NR4A2, NR4A3, NUAK1, OSER1, PAEP, PCDH10, PCDH9, PDE4D, PDK4, PDPK1, PELI2, PHLDA1, PIGU, PIM1, PKN1, PLA2G4A, PLK2, PMAIP1, PMEL, PMEPA1, POLR2D,
POPDC1, PPARG, PPP6R1, PRG2, PRICKLE1, PROS1, PSMA7, PTGER4, PTGS2, PTP4A3, PTX3, PXDN, QPCT, RAB38, RASGRP3, RELB, RGCC, RGS1, RGS18, RGS2, RHOB, RHOBTB1, RIGI, RND3, RORA,
RSAD2, RTP4, SAMD9L, SAMSN1, SEMA3C, SERPINB2, SERPINB8, SGK1, SLC1A3, SLC2A3, SLC7A11, SLITRK2, SLITRK6, SMIM29, SOCS2, SOX4, SPARC, SPOCK1, SPP1, SPRY2, STEAP4, TCF4, TCIM, TENM1, TENT5C,
TFEC, TFPI, TGFB2, TINAGL1, TLE4, TMEM47, TNFAIP3, TNFAIP6, TNFSF10, TNFSF4, TRIB1, TRPM2, TXNIP, VCAN, VEGFA, VPS18, VSIG2, XAF1, XK, ZBTB16, ZBTB20, ZFPM2, ZHX2, ZNF804A
